# butanoate metabolic pathway

Organism: Rattus norvegicus
Source: Rat Genome Database Pathway Ontology annotations
Evidence codes: IEA electronic annotation; ISO sequence orthology

Those reactions involved in the synthesis, utilization and/or degradation of butanoate - an ester or salt of n-butyric acid. Various butanoates are used as ingredients in flavoring and perfumery.

Genes annotated directly (1):
- Acsm1 (acyl-CoA synthetase medium-chain family member 1): ISO from SMPDB

Genes annotated directly: IEA from KEGG (19):
Hadha, Gad2, Acat2, Acsm4, Gad1, Bdh1, Acsm3, Acsm5, Abat, Bdh2, Aldh5a1, Pdha2, Hmgcs1, Ehhadh, Pdhb, Oxct2a, Aacs, L2hgdh, Pdha1

Genes annotated directly: IEA from KEGG; ISO from SMPDB (7):
- Acads (acyl-CoA dehydrogenase short chain)
- Acat1 (acetyl-CoA acetyltransferase 1)
- Echs1 (enoyl-CoA hydratase, short chain 1)
- Hadh (hydroxyacyl-CoA dehydrogenase)
- Hmgcl (3-hydroxy-3-methylglutaryl-CoA lyase)
- Hmgcs2 (3-hydroxy-3-methylglutaryl-CoA synthase 2)
- Oxct1 (3-oxoacid CoA transferase 1)

Identifier: PW:0000065
Parent terms: is a carbohydrate metabolic pathway
